GO term: tyrosine-tRNA ligase activity
Species: Dictyostelium discoideum
Database: Gene Ontology annotations
Description: Catalysis of the reaction: L-tyrosine + ATP + tRNA(Tyr) = L-tyrosyl-tRNA(Tyr) + AMP + diphosphate + 2 H+.
Identifier: GO:0004831
Synonyms: tyrosyl-tRNA synthetase activity
Parent terms: is a aminoacyl-tRNA ligase activity
Aspect: molecular function
Evidence codes: IBA biological aspect of ancestor; IEA electronic annotation; ISS sequence or structural similarity

Genes annotated directly (2):
- mtyrS (tyrosine-tRNA ligase): enables, IEA; ISS; IBA
- tyrS (tyrosine-tRNA ligase): enables, IEA; ISS; IBA
